GO term: CHRAC
Species: Mus musculus
Database: Gene Ontology annotations
Description: An ISWI complex that contains an ATPase subunit of the ISWI family (SNF2H in mammals, Isw2 in S. cerevisiae), an ACF1 homolog, and additional small histone fold subunits (generally two of these, but Xenopus has only one and some additional non-conserved subunits). CHRAC plays roles in the regulation of RNA polymerase II transcription and in DNA replication and repair.
Identifier: GO:0008623
Synonyms: chromatin accessibility complex
Parent terms: is a ISWI-type complex
Aspect: cellular component
Evidence codes: IBA biological aspect of ancestor; ISO sequence orthology; NAS non-traceable author statement

Genes annotated directly (4):
- Baz1a (bromodomain adjacent to zinc finger domain 1A): part of, NAS PMID:10880450; IBA; ISO
- Chrac1 (chromatin accessibility complex 1): part of, NAS PMID:10880450; IBA
- Pole3 (polymerase (DNA directed), epsilon 3 (p17 subunit)): part of, NAS PMID:10880450; IBA
- Smarca5 (SNF2 related chromatin remodeling ATPase 5): part of, NAS PMID:10880450
